Organism: Homo sapiens
Source: DisGeNET, all sources
Class: Disease or Syndrome

Score 0.3 or more (1):
EHMT2

Score below 0.1, mostly text-mined (111):
IFNB1, THBS1, MYOM2, ERVW-1, ERVK-6, ERVK-20, IFNA1, IFNA13, IRF3, IFNG, STAT1, TLR3, TNF, IL6, EIF2AK2, PSAP, PLAAT4, PROM1, IKBKE, MAVS, CENPW, ERVK-32, ADA, PARP1, ATP1A1,
BAX, BCL2, BCL2L1, CD19, TNFRSF8, CDC25A, ERCC8, CCR5, COL7A1, CRIP1, CRIP2, CSF3, CSH1, CSH2, CTAG1B, DPT, EIF4E, EIF4G1, EIF4G2, FCGR3A, FCGR3B, VEGFD, HSPA9, IFI35, IFNA2,
IFNAR2, IRF1, IRF7, ISG20, ITIH4, MX1, OCA2, P2RY6, PPP2CA, PPT1, PSMD2, RAF1, TRIM27, RNASEL, SARS1, TFRC, TNFRSF1A, TRAF3, UNG, VCP, CXCR4, EIF3I, BECN1, TNFRSF25, BCL10,
ZBED1, ATG5, ISG15, CFDP1, SERINC3, TRAM1, RIGI, ASF1A, PTPN22, VPS4A, HIPK2, TBK1, GEMIN4, TLR7, IL17D, SARS2, LGR4, MYDGF, IFNK, SMOC1, ROBO3, DOT1L, BUD13, NLRP12, TMEM132D,
TRIM69, CTAG1A, IL27, IFNL1, RSPO1, MIR183, MIR223, MIR26B, MIR27A, MICA, ERVK-18

Disease: Vesicular Stomatitis
UMLS: C0266999
